# renal vesicle induction

Organism: Bos taurus
Source: Gene Ontology annotations
Aspect: biological process
Evidence codes: IEA electronic annotation

Signaling at short range between cells of the ureteric bud terminus and the kidney mesenchyme that positively regulates the formation of the renal vesicle.

Genes annotated directly (1):
- SOX8 (SRY-box transcription factor 8): involved in, IEA

Identifier: GO:0072034
Synonyms: nephron induction; positive regulation of nephron formation
Parent terms: is a developmental induction; is a positive regulation of kidney development; is a positive regulation of animal organ morphogenesis; is a positive regulation of morphogenesis of an epithelium
Regulates: positively regulates renal vesicle formation
